TSPAN13 (Homo sapiens): relations recorded in curated interaction databases

TSPAN13 interacts with APP (BioGRID) [PMID 21832049]; ELAVL1 (BioGRID) [PMID 19322201]; GLP1R (BioGRID) [PMID 23864651]; ONECUT1 (BIND) [PMID 14988562].